Organism: Mus musculus
Source: Alliance of Genome Resources curated wild-type expression
Aspect: anatomical structure

Genes expressed here (37):
- Adamts1 (ADAM metallopeptidase with thrombospondin type 1 motif 1): (TS26, RNA in situ) PMID:12049787; (TS24, RNA in situ) PMID:12049787
- Ccn2 (cellular communication network factor 2): (TS23, RNA in situ) PMID:21267068
- Cd34 (CD34 antigen): (TS23, immunohistochemistry) PMID:11747076
- Cdh5 (cadherin 5): (TS25, RNA in situ) PMID:8555485
- Csrp1 (cysteine and glycine-rich protein 1): (TS23, RNA in situ) PMID:9815145
- Csrp2 (cysteine and glycine-rich protein 2): (TS24, RNA in situ) PMID:11748300; (TS23, RNA in situ) PMID:9815145
- Edn1 (endothelin 1): (TS26, RNA in situ) PMID:8575440
- Emcn (endomucin): (TS23, immunohistochemistry) PMID:11747076
- Flna (filamin, alpha): (TS25, immunohistochemistry) PMID:20549728
- Flt1 (FMS-like tyrosine kinase 1): (TS25, RNA in situ) PMID:8573716
- Fzd2 (frizzled class receptor 2): (TS24, RNA in situ) PMID:11303904
- Gja4 (gap junction protein, alpha 4): (TS24, immunohistochemistry) PMID:10842360; (TS23, immunohistochemistry) PMID:10842360
- Hes1 (hes family bHLH transcription factor 1): (TS24, RNA in situ) PMID:35103284
- Hes2 (hes family bHLH transcription factor 2): (TS24, RNA in situ) PMID:35103284
- Hes3 (hes family bHLH transcription factor 3): (TS24, RNA in situ) PMID:35103284
- Hes5 (hes family bHLH transcription factor 5): (TS24, RNA in situ) PMID:35103284
- Hes6 (hairy and enhancer of split 6): (TS24, RNA in situ) PMID:35103284
- Hes7 (hes family bHLH transcription factor 7): (TS24, RNA in situ) PMID:35103284
- Hey1 (hairy/enhancer-of-split related with YRPW motif 1): (TS23, RNA in situ) PMID:10588864; (TS24, RNA in situ) PMID:35103284
- Hey2 (hairy/enhancer-of-split related with YRPW motif 2): (TS23, RNA in situ) PMID:10588864; (TS24, RNA in situ) PMID:35103284
- Heyl (hairy/enhancer-of-split related with YRPW motif-like): (TS24, RNA in situ) PMID:35103284
- Jag1 (jagged 1): (TS24, immunohistochemistry) PMID:35103284
- Kdr (kinase insert domain protein receptor): (TS23, RNA in situ) PMID:7647376; (TS25, RNA in situ) PMID:8573716
- Myocd (myocardin): (TS27, knock-in reporter) PMID:25174608
- Nkx3-1 (NK3 homeobox 1): (TS25, RNA in situ) PMID:9142502
- Notch1 (notch 1): (TS24, immunohistochemistry) PMID:35103284
- Notch2 (notch 2): (TS24, immunohistochemistry) PMID:35103284
- Notch3 (notch 3): (TS24, immunohistochemistry) PMID:35103284
- Nrarp (Notch-regulated ankyrin repeat protein): (TS24, RNA in situ) PMID:35103284
- Nt5c3 (5'-nucleotidase, cytosolic III): (TS24, immunohistochemistry) PMID:11180800
- Rbpj (recombination signal binding protein for immunoglobulin kappa J region): (TS24, immunohistochemistry) PMID:35103284
- Sfrp2 (secreted frizzled-related protein 2): (TS24, RNA in situ) PMID:9853965
- Sost (sclerostin): (TS27, knock-in reporter) PMID:23994639
- Tek (TEK receptor tyrosine kinase): (TS23, RNA in situ) PMID:7647376
- Tgfb2 (transforming growth factor, beta 2): (TS23, RNA in situ) PMID:12815630
- Tie1 (tyrosine kinase with immunoglobulin-like and EGF-like domains 1): (TS23, RNA in situ) PMID:7647376
- Vegfb (vascular endothelial growth factor B): (TS25, immunohistochemistry) PMID:10340753; (TS23, immunohistochemistry) PMID:10340753

Further genes annotated to more specific terms (9):
Trpv1, Gja5, Fgf17, Gata6, Vasn, Tnfrsf11b, Ptger4, Dll4, Kcnc3

Structure: descending aorta
Identifier: EMAPA:18606
Parent terms: part of aorta
Child terms with annotated genes: abdominal aorta (8); descending thoracic aorta (5)
